# HP_HAND_TREMOR

Organism: Homo sapiens
Source: MSigDB 2026.2.Hs, Human Phenotype Ontology

Hand tremor. An unintentional, oscillating to-and-fro muscle movement affecting the hand. []

Members (51):
AARS2, ABCB6, ADRA2B, ANO3, ATP7B, CAMTA1, CNTN2, CTNND2, DRD3, ERLIN2, FGF14, GBA2, GCK, GJB1, GTPBP1, GTPBP2, KCNN2, LRRC7, MARCHF6, MARS1, MFN2, NEFL, NGF, NOP56, PDGFB,
PDK3, PHIP, PLA2G6, PMP2, POLG, RAB32, RAB3A, RAB3GAP2, RAPGEF2, SAMD12, SLC6A17, SMN1, SMN2, SPTLC1, STUB1, TAF1, TBC1D24, TFG, TNRC6A, TOR1A, TRAPPC6B, TSHR, VRK1, YEATS2, ZFR,
ZFYVE26

Exact source: HP:0002378
